Organism: Mus musculus
Source: MSigDB 2026.2.Mm, Mammalian Phenotype Ontology

Members (10):
- Lrig1 (leucine-rich repeats and immunoglobulin-like domains 1)
- Nkx3-2 (NK3 homeobox 2)
- Adamtsl2 (ADAMTS-like 2)
- Ptch1 (patched 1)
- Fgf3 (fibroblast growth factor 3)
- Gusb (glucuronidase, beta)
- Npr2 (natriuretic peptide receptor 2)
- Hoxb13 (homeobox B13)
- Arsb (arylsulfatase B)
- Papss2 (3'-phosphoadenosine 5'-phosphosulfate synthase 2)

Gene set: MP_THICK_TAIL
a tail with a greater diameter than normal
Exact source: MP:0000588
